# a431

Organism: Homo sapiens
Source: Harmonizome dataset HPA Cell Line Gene Expression Profiles
Set type: cell line
Association: gene-cell line associations by differential expression of gene across cell lines
Measurement: gene expression by RNA-seq

Human epidermoid carcinoma established from the solid tumor of an 85-year-old woman; cells were reported to have large numbers of EGF binding sites; cell line was used as indicator cell line for anti-TGF binding. (BRENDA Tissue and Enzyme Source Ontology, BTO_0000017)

High expression (687):
LANCL2, FADD, PALS1, NIPSNAP2, RNASE10, CCT6A, STK3, CNTD1, PPFIA1, MUC4, TBC1D23, ZNF395, PPM1A, LTO1, EGFR, EIF2S1, ATP6V1D, HUWE1, PBK, SAV1, MELK, KIF20B, PGAM4, PCNX4, TMEM14A,
GPSM2, COG5, FUT3, EFHD2, SMC1B, TRMT5, DHRS7, MRPS17, CTTN, TMEM107, PPP2R5E, EEF1AKMT2, RIC8A, PPARGC1A, NAT1, SLC25A24, NOSIP, KRT13, ISY1-RAB43, PGAM1, SPAG1, ARLN, SDCCAG8, SMS, GOLGB1,
ARTN, LETM2, CHCHD2, PSPH, MNAT1, CEP55, BNIP3, MIEF2, CTAGE9, NSDHL, MTHFD1, SPANXB1, SOX15, GPHN, OPHN1, VOPP1, BLTP1, RP1L1, FAM120A2P, XPA, IFT57, MELTF, WDR89, APOBEC3F, RTKN2,
EXD2, APOBEC3A, ALOX12, SEC22A, BCL10, RDH14, NBPF14, FLII, TMEM14B, APOBEC3B, CA9, DCAF5, ANLN, NANS, BRCC3, CLIP4, ANKRD13A, BLZF1, FKBP1C, TJP2, PRKCI, GSK3B, ALOXE3, ZNF514, CDKN3,
KHDC1L, AZIN1, NBPF10, MAP3K9, SOX30, OSR2, MAT1A, CFAP57, F3, KRT5, MAP3K13, RDH11, BORA, COXFA4L3, APOBEC3D, PLCXD2, YWHAZ, HSF2BP, CALM2, COX19, CCDC25, GAS2L3, RALB, FUT8, GPR180,
TICAM1, FOCAD, KLK6, MED14, GPR87, DLG1, NSFL1C, ERBIN, UCHL3, LIPA, EFR3A, IL20RB, CIP2A, IPMK, ZFYVE26, ERO1A, CALB1, CFAP251, MNS1, DLGAP5, MAK, PDE5A, VTI1B, CETN2, SIX4,
ZNF185, CENPA, AGPAT3, SAA1, EIF2AK2, DUOXA1, SACK1A, KRTCAP3, HES7, LAMA3, TAB3, S100A14, TRIM8, EZR, SUN1, KPNA4, CRYBG3, MYEOV, LRRC19, PSMD2, ANO1, ESCO2, MED6, CTAGE6, GNPNAT1,
PELI3, LAMC2, IRAK1, STK32C, DDX47, PTTG2, RASIP1, NUDT2, KIAA0753, CCDC154, CARS2, PRRG1, RABGEF1, SMC4, FILIP1L, COX16, TACSTD2, TFG, RSPH3, C1orf116, KIF24, WWP1, KRT86, MAGEA4, ZDHHC13,
NAA50, TBC1D2, INSIG2, SLC9D1, NDFIP2, CTAGE15, CTAGE8, KLC3, ECT2, PROSER2, SLC44A2, RIPK2, KRT81, FAM120A, ARHGAP29, SMAP1, ATR, ACTR6, MLF1, FGD6, GALNT5, NIT2, MKI67, CEP70, AKIP1,
STRN, KCTD11, TRMO, HLA-A, DUOX1, EBNA1BP2, HPS3, CGB3, RNF7, GSDMC, NBPF20, MAL2, AFAP1L2, PIK3C2A, CCDC18, DHX29, NGEF, PITPNM3, XRN1, NIPAL1, CFAP96, BNC1, IFIT2, ZDHHC23, NBPF8,
MEAK7, SMG1, CPNE3, FBXL2, EIF3B, LY6K, SOX7, CAB39, PABPC3, RAB43, SCEL, WFDC2, CDC50B, IL1RN, FKBP1A, LEKR1, JADE2, RAP2B, PIGA, ADAM8, PDZK1IP1, TSC22D2, CLDN24, HCAR2, PPP2R3A,
RANGAP1, TPX2, RASAL2, ZBTB25, THOP1, YWHAH, MACC1, TRIM29, GJB5, PKP1, CCBE1, TSPAN1, TAFA3, CHURC1, IQGAP3, GMPS, MALL, FGF11, TMLHE, TMOD3, HERC4, ZBED2, SGMS1, ATP6V1E2, ARHGEF19,
CLOCK, TMEM185B, SFN, PTAFR, KLK10, SDCBP2, ATP13A3, ACTN1, MESP1, GYS1, ZBTB1, SH2D5, IL1A, LRRC1, CDH3, NCF2, MUC20, DHX32, GK5, PLS1, GNAI3, SLC37A2, GDA, ADAMTS12, EMC2,
TCEAL3, FNTB, CASZ1, NEK2, TMEM200B, CMC4, PPFIA4, GRAMD2B, CXCL16, TJP1, RASGRF1, TNK2, DUOX2, STK24, GIPC1, NMB, SNAPC1, RARRES1, TMEM238, HECTD1, NEK11, POLH, ADGRF1, SMURF1, VNN1,
CSTB, BTBD10, ANXA8L1, NUDCD1, DSG3, DNAH2, PLAA, MAP4K5, LACTB, TNFRSF21, NF2, REEP3, HEPHL1, SHOC1, PBX4, CHLSN, HLCS, FBXO16, UGCG, MAL, FUT6, B3GNT4, SLK, LYPD5, IRF6,
IQCE, DCAF6, S100A2, RAP1A, BCL2L1, FRMD6, ATP2C1, RAMP1, CDKL2, IFIT3, PHLDB2, GEN1, CDK7, IFT56, ZDHHC18, MNMIP1, LRRC58, CYTH3, SAMD4A, SUMF2, POFUT4, CD274, GJB3, CPTP, MED30,
ENO4, RAD9B, PPARD, DLK2, RNF213, CYSRT1, SNX6, CENPE, CEACAM19, MROH6, FGFBP1, DNAH5, BIK, RPL39L, ZBTB7A, SYT16, YWHAH-AS1, ETS2, RASA2, TNFRSF9, DIAPH3, LINC02901, KRT17, PKN2, POLQ,
ZNF318, B9D1, KRT16, EFEMP1, LINC03040, LSR, PFN2, SAA2, KIF3B, LCN2, PARP12, NDUFA7, PEX6, IL23A, VANGL1, CEP89, ARHGEF28, ANXA8, AKTIP, MAP2K4, MYH9, NOS1AP, F8A1, HPS6, APTX,
OAT, CCDC120, CCDC186, SMURF2, PLEKHN1, CKAP2L, UBXN11, SERPINB5, FXYD5, XKR9, OR2A4, UAP1, TIMMDC1, CXCL11, TUBA3C, PCSK9, DOP1B, CDC20, TK1, C8orf44, CPA4, DSC3, TFDP1, ZNF165, DEPP1,
KCNIP3, UBAP1, B3GNT3, FANCC, MYO6, ZNF148, TMCC1, RNF141, DEPDC1B, DPCD, FIRRM, CDA, PROM2, GJA9, GSTO2, FAIM, VPS13A, ING1, EXT1, KHK, TLCD4, F8A2, MEX3D, TSEN34, U2SURP,
CD47, SRSF5, PHKG1, SACK1D, PLGRKT, TLCD3A, UBXN4, JOSD1, GALNT7, SIPA1L3, BAIAP2, MICOS10-NBL1, NT5C1B, MTFR1, TMEM139, CTAGE4, CAST, HLA-C, COL17A1, ADCY3, CFAP20DC, RBM41, ANXA3, MAFK, PLEKHG3,
TOMM34, GADD45B, MTAP, TGFA, B3GNT5, CARD14, IGF2BP2, TMEM80, CLDN9, SCFD1, CYB5D1, TIPE1, EXOSC3, RYK, ACAD9, CHAC2, OVOL1, SHROOM3, PLSCR1, TLR5, SPICE1, CIMIP2B, TMPRSS4, BTBD8, ARHGEF35,
GBP3, PPP1R21, GMFB, CCZ1, PNPLA4, CALB2, TBC1D12, SLC16A13, LRRC42, ERVMER34-1, ADAM9, ERCC6, C19orf33, COPB2, NCEH1, SMC5, CTNNAL1, F8A3, NANOS1, TMPRSS13, CACUL1, PDLIM2, INPP5A, UBR2, SMIM5,
COL28A1, WNT10A, EPHX4, FZR1, RWDD3, GPRIN2, TCEAL6, APEX2, LINC01119, PEX2, ATL2, GDPD3, EPS8L2, FBXO2, CLTRN, OR2A7, BCCIP, GRHL2, MKRN2OS, QSOX1, PTK6, FAM199X, CPZ, RHBDL2, TUBA1C,
HLTF, HMGA1, KPNA1, ATRN, WFDC3, CYP4F11, PATJ, ARHGEF5, NWD1, KIF27, MST1R, FAM91A1, PLEK2, ADIRF, RAC1, RETSAT, HTATSF1, CCDC68, ZFP64, PABPC1, MRPL19, PRKAG2, GAS6, MAST4, FZD6,
NPHP1, TBC1D31, ESRP1, TOB2, MZT1, CERT1, CTNNBIP1, ALDH1B1, PRRG2, C2orf15, ANKRD22, SPEF1, ADAP1, SH2D3A, SLCO1B3, PGK1, PDZD7, TRIP10, ARHGAP35, FZD3, CENPI, ZFP36L1, KCTD9, EHF, BMAL2,
ZFPL1, ACVR1C, DNAI4, ZMYND15, PERM1, TRIM35, TMEM41A, DNAAF5, EIF4G1, SENP2, AK4, NAA20, SEC14L2, FHIP1A, LRAT, RHOD, GPR176, STAP2, DHRS1, JCAD, IQCJ-SCHIP1, PGM1, TMC5, IFI27, GPRC5A,
TVP23C, SERPINB7, CTDSPL, MED18, DSG2, SULT2B1, VPS53, ALCAM, HACD2, TCF19, IFIT5, SLC41A1

Low expression (677):
RGS2, SESTD1, FOXN3, GNAS, TBL1X, CRY2, MGA, ZNF331, DHX30, PDE4A, MGRN1, ID2, SLC35A1, UBAP1L, ZBTB3, NME4, TRAPPC12, SIPA1, ZNF408, SKIC8, ZNF775, IP6K2, PPM1M, PIANP, ATP1A3,
NPIPA1, LTBP1, SNAPC5, IQGAP2, CLYBL, ANKS3, SH3BGRL, MN1, ICA1, CCDC74A, ADAMTS17, TFR2, BORCS7-ASMT, PDK4, TP53I11, AS3MT, TSC2, RAB6B, TTC17, RPL37A, COX7A2, DQX1, HMGN5, PLIN2, ATP8A1,
DOCK11, NREP, AEN, GALM, FCGRT, GAL3ST4, GCHFR, PTPRG, CPSF3, PGAP6, TMX3, ALAD, SURF1, ATM, EIF3CL, DISC1, TSPYL2, BBS4, NPIPA8, RNF31, POLG, NR1I3, CCDC102B, ZBTB10, FHIT,
TMSB15B, ZSCAN16, PCDHGB6, ZNF420, PCDHGA2, NTNG2, MAP9, ALDH1A1, ZNF790, RTL5, TRO, PDE6A, PLEKHG4B, TSPAN12, MFAP2, BEX4, CCDC74B, SPAG8, NPIPA2, DECR2, TUBE1, NDUFS3, SELENOP, MED23, MAP2K6,
LSP1, EIF3C, LEAP2, UBL7, LUC7L, FRY, FNDC5, TRIM41, MED24, BCO2, APBB1, NPR2, DOLPP1, EEF2KMT, E2F6, LINS1, ZSCAN2, PUS3, LBH, METTL22, SESN3, FKBP7, PAN2, DNAJC17, PLGLB2,
NPIPA3, ZNF346, CMTM7, NOP10, TM2D3, CYFIP2, HINFP, ACSS1, PLCD4, NRDE2, YPEL2, CCDC28A, ITPR1, MRPL28, SLC40A1, PCDHGB3, DENND4B, ORMDL1, RCBTB1, CASKIN1, PALM, ARMCX2, NPFF, PDE4C, ANKS1B,
RIPOR2, PLSCR4, GSTM3, GPR162, ZNF345, PCDHB10, ZCCHC18, SCN9A, TMEM47, AOC3, TBCK, METTL6, SLC6A4, ZNF79, SPIRE2, TIA1, ADAMTS13, ZNF480, IGFBP4, PRKAB1, PPIE, ELOB, ANKHD1-EIF4EBP3, CRAT, CCDC174,
C1S, MTRF1L, OSGEP, C2CD3, PFDN5, ANKRD6, NGDN, RASA4B, ANK2, SIPA1L2, VPS36, MAPRE2, TBKBP1, KIF5C, NKIRAS2, TLE3, DDX19B, ADAM11, POLR3D, INTS4, SLC60A2, LDLRAD4, HDDC2, TLE4, PRH2,
MARCHF3, ZRSR2P1, AAAS, UQCC1, DNAH1, RNGTT, ADAT2, EAF1, RCOR2, PIK3R1, BCS1L, UCP2, SPOUT1, PDE4D, SEMA4G, ACAD8, FAM217B, GSTM2, CD36, ZNF597, ZNF467, ASGR1, ZNF559-ZNF177, SELENBP1, RTN1,
FAM209B, MACROD2, DNAJB13, PADI2, ZNF829, ZNF880, CHRFAM7A, KYNU, NKAIN1, RSPH14, DCN, ME3, ELOVL4, DCP1B, ABCG1, GGTLC3, TSPAN18, ZNF3, L3MBTL1, PLA2G6, CLPB, FUZ, DPH7, NDUFB10, MSL1,
PAAF1, MYL6B, ENTPD1, DUSP19, NAGPA, DCTN5, ANXA6, ALG8, RAB24, IGFBP2, MST1, PAG1, DNAJC12, UBE2I, ELMO2, RASSF2, ULK3, GLI1, REXO4, COXFA4, TXN2, SDR39U1, RNF41, SLC25A4, PLGLB1,
XYLT1, AGA, EGR2, DEPTOR, SENP8, SOBP, TARS3, GTF3C5, KDM8, RDH16, RUNDC3B, PHF21A, DIAPH2, CCDC13, SARM1, CCDC142, PKD1, ZBTB6, RNF146, CCDC81, PPP1R3E, KCNMB4, NHEJ1, NAA60, ITIH4,
PPARGC1B, SURF6, USP19, ATG13, FANCF, TOMM40L, TTI2, PLCB1, EPC2, RINL, SLAIN1, KIDINS220, TTYH2, WDR73, UBFD1, OS9, RHOT2, MSTO1, FNDC10, UGT8, SERPINC1, ENPP2, RYR1, EDA, PDGFD,
COL14A1, COL8A2, ZNF66, CRYAB, ZNF717, ZNF470, GRAP, ADGRD1, MGMT, ABCB1, SLC13A3, NPTX1, HTRA3, SRSF12, VTN, AOC2, CLCN7, HMG20A, FHOD1, FIGNL1, SMARCD1, NOL10, ERMARD, SRP14, ABCB6,
PPIP5K2, NSUN4, PJVK, CRACD, FAM89A, ZNF263, KLRG1, SRSF6, SVIP, RPL29, SHF, SETMAR, PCDHB14, PAM16, MAP2K5, RNPS1, MLST8, HSD17B11, TBC1D24, PCDHGA1, EGFL7, INPPL1, CHPT1, RGS17, WDFY2,
CCDC90B, CDHR2, LRRC8C, PDPR, VPS33B, SCAF8, CALML6, FASTKD4, GPC2, UCP3, MCMDC2, ACAA2, CHN1, FAM219B, ALG5, FAM171A1, RBM22, TVP23A, ANPEP, SLC35A4, INTS6L, PIP5K1B, RASA4, RIOK2, ZBTB48,
RAB9B, LARS2, RASGRP1, PHF14, CRYZ, GRK3, NR1H3, RNASEH1, NOAZFP, PNPLA7, CACNB4, TCAP, FBXO30, GPANK1, FAM174B, C3orf80, NCAM1, CHSY3, CXXC4, ATRNL1, PLAC8L1, ZNF385B, SHC2, SLCO5A1, MAFB,
FLT1, DTNA, HEY2, CHRD, LOXL4, CACNA1G, TMEM121, MRC1, SLC44A4, HGFAC, CACNA2D1, ZNF736, RFTN1, ADPGK, MUTYH, STRADA, CEL, FAM86C1P, MUSTN1, TECTA, ZNF202, SLC46A3, POMP, PER2, PEX12,
ZNF397, CREBZF, CREBBP, CIAO3, ISCU, PILRA, PDE3B, CD99L2, HSF2, USP51, CWC15, COA1, C6orf163, CCT6B, VPS39, TTLL3, PIP4K2B, ZDHHC2, NDUFA13, COX18, GP1BA, AKR1C1, WDR48, DLG4, JAKMIP3,
COQ10A, MRNIP, SLC7A7, RARB, USP21, SFXN1, LRRC39, BKGD, SESN1, FAM20A, ALG1, MAU2, NPIPA7, PRR29, CCN6, STAB1, FRMD3, NEK3, AVIL, GGT2P, GRIN3A, PPIL3, PTGDR2, HIKESHI, ZNF350,
MAP3K4, UVRAG, TRAIP, BRSK1, SYNE1, URM1, QKI, CLASP2, ITGA7, EME2, CREB5, ARIH1, C2orf42, RSAD1, WASF3, MRPL46, PER1, NFYC, ZUP1, NUCB1, ZNF500, RNF123, NOTUM, TRIM67, PCDH18,
LHX2, ADGRB1, FOXP2, LINC01590, RHBDL3, ITPRIPL1, C22orf15, ST8SIA5, GDPD2, PDGFRL, ILDR2, MAP3K15, MRAP2, CACNA1H, DISP3, ESPNL, MUC5B, IPCEF1, SEMA3D, FLRT3, ITGAL, LYL1, KIF26A, NDUFS1, STARD8,
GALC, ZNF93, EHMT1, CNOT8, THTPA, C12orf76, GLYR1, MLYCD, THRA, NFATC1, KLF12, AHRR, GRB10, SEPTIN4, FASTKD1, WBP1, RPUSD4, SARDH, ZNF253, TCEANC, FAM193B, OSTM1, SMAD9, HARBI1, ZC3HC1,
PRUNE2, MAK16, PPP4R3A, EML1, ARHGAP1, FGF18, DMD, CCDC146, PELI2, CCDC180, NOTCH4, ZNF174, SERHL2, HARS2, AGPAT1, TBPL1, ZNF668, FAM76B, CAMK1, SEMA6A, SLC9A3, METAP1D, NBAS, MTHFR, ZBTB34,
RMDN3, QSOX2, FAM193A, SRPRA, MADD, RPL4, NUP160, ZNF414, NHLH1, MAPK8IP1, SLC2A3, EPDR1, ASPRV1, MTERF4, PPP4R2, LAT, MARK3, ZMYND19, CHD5, MAN1A1, STX16-NPEPL1, COL3A1, MEX3B, USP7, SERINC4,
NIPSNAP3B, SNHG32, KCTD14, ZC4H2, SERF2, NISCH, MIDN, UAP1L1, SLC25A20, QPRT, MAN1C1, RBM5, USF1, ASB7, NPIPA5, CFHR1, WDR17, ACSS3, TAL2, ZSCAN5B, ZBTB7C, PDIA2, ALB, TNFRSF11B, TMEM151A,
EFNB3, C3AR1, IGLON5, EBF1, PSD2, NCKAP5, SCN3A, PHOSPHO1, PALMD, SULF1, GUCY1B1, ENOX1, ASIC4, RBP4, TG, COLEC11, FLT4, SCIN, ZNF583, DDX1, RETREG3, PGAP4, EDC3, SLC25A10, HCN2,
METTL16, CASD1
